negative regulation of apoptotic cell clearance (GO:2000426)
Rattus norvegicus, miEAA, GO Annotations indirect mature

microRNAs (1):
- rno-miR-141-3p
